# Hyperphagia

Organism: Homo sapiens
Source: DisGeNET, curated associations
Class: Finding

Associated genes (4):
- LEP (leptin): score 0.40; CTD; 2 papers
- LEPR (leptin receptor): score 0.40; CTD; 3 papers
- MC4R (melanocortin 4 receptor): score 0.40; CTD; 1 papers
- NTRK2 (neurotrophic receptor tyrosine kinase 2): score 0.40; CTD; 1 papers

UMLS: C0020505
